Gene set: MP_PANCREAS_ATROPHY
Species: Mus musculus
Database: MSigDB 2026.2.Mm, Mammalian Phenotype Ontology
Description: acquired size diminution of any portion of the pancreas, associated with wasting as from death and reabsorption of cells, diminished cellular proliferation, decreased cellular volume, pressure, ischemia, malnutrition, reduced function or malfunction, or hormonal changes
Exact source: MP:0013295

Members (9):
Agtr2, Cel, Cftr, Cpa1, Ift88, Pkd1, Prss3b, Sirt1, Slc39a5
